# hsa-miR-4804-5p

Organism: Homo sapiens
Source: Enrichr library TargetScan microRNA 2017
Set type: predicted targets of a microRNA
Resource: http://www.targetscan.org/

Genes (560):
AARS1, ABAT, ABCC4, ABL2, ACAD8, ACO2, ACSF3, ADAM19, ADAM22, ADARB1, ADCY2, ADGRA1, ADGRA2, ADM2, ADO, ADRA1A, AGAP3, AGRN, AKAP17A, ALDH4A1, ALX4, AMER3, AMIGO3, ANO9, AP2A2,
APCDD1, APLN, ARFGAP1, ARK2C, ARSA, ASCC1, ASPNAT, ASXL1, ATCAY, ATF5, ATP11A, ATP2B3, B4GALT4, BACH2, BARX1, BBS5, BCL2L1, BGN, BIN3, BMI1, BRSK2, BUB3, C1orf21, C1QTNF6, C2CD2L,
C5orf15, C6orf47, C9orf152, CACNA1E, CACNG8, CACTIN, CALCOCO2, CAMK2B, CAMSAP1, CASK, CASZ1, CBX6, CCDC13, CCDC69, CCL25, CCNG2, CD1E, CD84, CDC14B, CDC25A, CDC42EP4, CDH20, CDH22, CDS2, CELF1,
CENPB, CEP20, CERS1, CES2, CGREF1, CHST10, CHST3, CLCN7, CLDN12, CLDN7, CLEC9A, CLIC5, CLN8, CLUH, CNDP2, CNTN1, CNTN2, CNTNAP2, CNTNAP3, CNTNAP3B, COL6A2, COMMD3-BMI1, COX8C, CRACD, CRAMP1,
CRCP, CRTC1, CSF1, CTNNBIP1, CTTNBP2NL, CUL5, CUX1, CX3CR1, CYB561A3, CYCS, CYP26B1, CYRIA, DAG1, DCAF17, DCUN1D5, DDIT4L, DENND1A, DESI2, DGAT1, DGKD, DGKQ, DGLUCY, DHRS12, DMRTC1, DMRTC1B,
DMWD, DNAJC30, DNASE1L1, DPYSL2, DSG2, EDEM1, EDN2, EFHD1, ELAVL1, ELAVL3, ELN, EMC7, EMID1, ENC1, ENGASE, ENTPD1, EOLA1, EPAS1, EPB41, EPB41L5, EPCIP, EPM2AIP1, ERAP2, ERC1, EVC,
EXOSC6, EYA2, FAM107A, FAM169BP, FAM193B, FAM53B, FAM78A, FAM91A1, FBXL18, FBXO28, FBXO44, FBXW11, FBXW8, FCAMR, FCRL5, FGF18, FGFRL1, FLT4, FLYWCH1, FMN1, FMNL1, FMNL3, FNBP1, FOSB, FOXO3,
FRMPD4, FSCN1, FTCD, FXN, GABBR2, GAS1, GAS2L1, GAS7, GATAD2A, GGA2, GMEB2, GMPR, GNAS, GNB1, GOT1, GPA33, GPBAR1, GPD1, GPR153, GPR17, GPR65, GRHL2, GRK3, GRK5, GSK3A,
GSTM2, GTF2I, GUCA2B, H2BC14, H2BC18, HEYL, HIC2, HIF1AN, HIP1, HIVEP3, HLA-DPB1, HOMER2, HOOK3, HOXA7, HOXB13, HOXC6, HPSE, HS3ST3B1, HSDL2, HUWE1, IBA57, ICOSLG, IFFO2, IGF1R, IGSF9B,
IKZF2, IL2RB, IL40, ILF3, INIP, INPP4A, INTS1, IQCE, IRF4, IYD, JAKMIP3, JHY, JRK, JUP, KAZN, KBTBD11, KCMF1, KCNE5, KCNIP3, KCNK15, KCNK6, KCNQ3, KCTD10, KCTD15, KCTD16,
KIF3B, KLF13, KLHL42, LASP1, LDB3, LEFTY2, LENG8, LHFPL3, LHPP, LIFR, LILRA6, LIMCH1, LIMK1, LONRF2, LRRC20, LRRC8A, LSMEM1, LYN, LYNX1, LZTS1, LZTS3, MAGEA5P, MAP9, MBOAT7, MCRIP1,
MED12L, MED29, MEOX1, METTL21A, METTL8, MFN2, MGMT, MMP16, MOB3C, MPRIP, MRI1, MRPL15, MRPL2, MSR1, MTHFR, MTUS1, MUC13, MUC6, MYADM, MYL9, MYRF, N4BP1, N4BP3, NAALADL2, NADK,
NCAPH2, NCOA1, NCOR2, NEDD4L, NELL2, NEURL1B, NF2, NFATC2IP, NFIA, NFRKB, NKX6-3, NLN, NLRP8, NOL9, NOTCH2, NPTXR, NR4A2, NRN1, NRXN2, NSD1, NSD2, NSMCE1, NSUN5, NTMT1, NUDT19,
NUS1, NUTM2G, NYAP1, OPRD1, ORAI1, OSGIN1, PANX2, PARP9, PCBP3, PCDH7, PCMTD2, PCSK4, PCSK6, PDCD1, PDGFB, PDXK, PHF21B, PHF24, PHF8, PIANP, PICK1, PIEZO1, PKP3, PLA2G4C, PLEKHB1,
PLEKHG4B, PLEKHM3, PLEKHN1, PLLP, PLTP, PLXNA2, PLXNA3, PNMA8A, PODXL, POLR1A, POMT2, POU2F1, PPARA, PPIL2, PPM1H, PPP1CC, PPP1R13L, PPP1R3B, PPP3R2, PRDM16, PRICKLE2, PRKCE, PRKCSH, PRLR, PRMT2,
PROM2, PRR14L, PRR20A, PRR20B, PRR20C, PRR20D, PRR20E, PRR29, PRRC2B, PSKH1, PTAR1, PTGR3, PTK6, PTPA, PTPRC, PTPRT, PTTG1IP, PXMP4, QSER1, RAB11FIP3, RAB15, RAB1B, RAB22A, RAB26, RANBP3,
RAP1GAP, RAP1GAP2, RASGEF1C, RBFOX3, REXO1, RFX2, RGS11, RHBDL3, RIN3, RNASEH1, RNASEH2B, RNF157, RNF24, ROR1, RORA, RRP1B, RRP7A, RTTN, S100A7A, SARM1, SBNO1, SCAMP4, SCARA5, SCGB3A1, SDC2,
SDK2, SELENOS, SERBP1, SF1, SGSH, SH2B3, SH3GL1, SH3TC2, SHANK1, SHOX, SIDT2, SIGLEC1, SIRPA, SLA, SLC11A1, SLC12A5, SLC14A2, SLC15A2, SLC1A7, SLC22A12, SLC22A15, SLC22A3, SLC25A15, SLC25A22, SLC25A25,
SLC25A42, SLC2A13, SLC30A2, SLC30A7, SLC30A9, SLC35B4, SLC44A4, SLC6A12, SLC7A5, SLC9A2, SLITRK2, SMARCA4, SNAI3, SNCB, SNX18, SNX8, SOX1, SOX7, SPECC1L, SPRN, SRC, SRCIN1, SRGAP3, SSC4D, SSH1,
SSTR5, ST8SIA2, STC2, STK24, STRA6, STRN, STUM, STX17, SUDS3, SULT2A1, SUMO3, SUPT3H, SUSD1, SVIL, SVOP, SZT2, TBC1D20, TFCP2L1, TGFBRAP1, THBD, TIGD3, TIMM22, TLE3, TMC8, TMEM120B,
TMEM18, TMEM184A, TMEM229B, TMEM231, TMEM80, TMEM94, TNK2, TNPO2, TOLLIP, TOMM40, TP63, TP73, TPCN1, TPCN2, TRAF6, TRIM56, TRIOBP, TRMT9B, TSGA13, TSHZ2, TSPEAR, TTC28, TXLNB, TXNDC17, UBE2QL1,
UBE3B, UBOX5, UCK1, ULK1, ULK2, UMPS, UNC13A, UNC5C, USB1, USH1G, USP31, USP40, VAMP3, VPS53, VTI1A, VWA1, XYLT1, ZBBX, ZBED3, ZBTB39, ZBTB46, ZBTB47, ZBTB5, ZDHHC8, ZFPM2,
ZIC4, ZMIZ1, ZNF202, ZNF324B, ZNF512B, ZNF652, ZNF740, ZNF772, ZNF865, ZSCAN25
